# thymidine kinase activity

Organism: Dictyostelium discoideum
Source: Gene Ontology annotations
Aspect: molecular function
Evidence codes: IBA biological aspect of ancestor; IDA direct assay; IEA electronic annotation

Catalysis of the reaction: ATP + thymidine = ADP + thymidine 5'-phosphate.

Genes annotated directly (1):
- thyB (calmodulin-binding protein): enables, IDA PMID:15883042; IDA PMID:17448496; IEA; IBA

Identifier: GO:0004797
Parent terms: is a deoxynucleoside kinase activity
